Organism: Homo sapiens
Source: Comparative Toxicogenomics Database

Marker or mechanism genes (7):
- ADCY3 (adenylate cyclase 3): PMID 29311637
- BDNF (brain derived neurotrophic factor): PMID 21708048
- KCNMA1 (potassium calcium-activated channel subfamily M alpha 1): PMID 21708048
- KSR2 (kinase suppressor of ras 2): PMID 29273807
- LEP (leptin): PMID 15070752, 9500540
- LEPR (leptin receptor): PMID 9537324
- MC4R (melanocortin 4 receptor): PMID 29273807, 29311635

Therapeutic target genes (1):
- LEP (leptin): PMID 15070752, 9500540

Disease: Obesity, Morbid
Identifier: MESH:D009767
